Organism: Homo sapiens
Source: singleCellBase
Tissue: Testicle

Markers, PMID 30315278 (11):
PECAM1, VWF, POSTN, EPAS1, HES1, PALMD, NOTCH4, TGFBR2, JAG1, NOSTRIN, MAML1

Markers, PMID 30726734 (3):
- CD34 (CD34 molecule)
- HLA-B (major histocompatibility complex, class I, B)
- WT1 (WT1 transcription factor)

Markers, PMID 31928944 (1):
VWF

Markers, PMID 32283711 (3):
CD74, B2M, HLA-DRA

Markers, PMID 33173058 (1):
VWF

Cell type: Endothelial cells, Testicle
Subtypes: Blood vessel-derived endothelial cells
Papers: The adult Human testis transcriptional cell atlas | The Neonatal and Adult Human Testis Defined at the Single-Cell Level | The Dynamic Transcriptional Cell Atlas of Testis Development during Human Puberty | scRNA-seq Profiling of Human Testes Reveals the Presence of the ACE2 Receptor, A Target for SARS-CoV-2 Infection in Spermatogonia, Leydig and Sertoli Cells | Single-cell analysis of developing and azoospermia Human testicles reveals central role of Sertoli cells
